Disease: temporal arteritis
Species: Rattus norvegicus
Database: Rat Genome Database disease ontology annotations
Description: A central nervous system vasculitis that is characterized by inflammation of the lining of arteries, often arteries in the head.
Identifier: DOID:13375
Synonyms: cranial arteritis; giant cell aortic arteritis; giant cell aortitis; Giant Cell Aortitis, Horton's; Giant Cell Arteritis; Horton's Disease
Parent terms: is a autoimmune disease of central nervous system; is a autoimmune disease of cardiovascular system; is a central nervous system vasculitis; is a primary immunodeficiency disease; is a Arteritis; is a vascular skin disease
Evidence codes: ISO sequence orthology

Genes annotated directly (23):
- Fcgr3a (Fc gamma receptor 3A): ISO PMID:16846526
- Il21r (interleukin 21 receptor): ISO PMID:22147555
- Mmp9 (matrix metallopeptidase 9): ISO PMID:15998676; ISO PMID:17502363; ISO PMID:18512818; 1 more
- Myh11 (myosin heavy chain 11): ISO from ClinVar PMID:25741868
- Chi3l1 (chitinase 3 like 1): ISO PMID:10616010
- Ccl2 (C-C motif chemokine ligand 2): ISO PMID:15742444
- Mbl2 (mannose binding lectin 2): ISO PMID:12375325
- Il4 (interleukin 4): ISO PMID:15570643
- Fcgr2a (Fc gamma receptor 2A): ISO PMID:16846526
- RT1-Db1 (RT1 class II, locus Db1): ISO PMID:16846526 | onset, ISO PMID:20064872
- Il18 (interleukin 18): ISO PMID:20331879
- Crp (C-reactive protein): ISO PMID:15206651
- Tlr4 (toll-like receptor 4): susceptibility, ISO PMID:19531762
- Mfge8 (milk fat globule EGF and factor V/VIII domain containing): ISO PMID:11748647
- Ifng (interferon gamma): severity, ISO PMID:15675129
- Mmp2 (matrix metallopeptidase 2): ISO PMID:17502363
- Ptpn22 (protein tyrosine phosphatase, non-receptor type 22): ISO PMID:23946333
- Fbn1 (fibrillin 1): ISO from ClinVar PMID:25741868
- Il17a (interleukin 17A): severity, ISO PMID:22993227 | susceptibility, ISO PMID:24919468
- Eln (elastin): ISO PMID:9101501
- Dll1 (delta like canonical Notch ligand 1): ISO PMID:21220737
- Jag1 (jagged canonical Notch ligand 1): ISO PMID:21220737
- Csf2 (colony stimulating factor 2): ISO PMID:9844760

Shown not to apply (5):
- Crh (corticotropin releasing hormone): no association, ISO PMID:12051390
- Il18 : no association, ISO PMID:20331879
- Mmp9 : no association, ISO PMID:18512818
- Ptpn22 : no association, ISO PMID:16078327
- Tlr4 : no association, ISO PMID:21586524
